# mitochondrial iron-sulfur cluster assembly complex (GO:0099128)

Organism: Homo sapiens
Source: miEAA, GO Annotations indirect mature

microRNAs (221):
hsa-let-7a-5p, hsa-let-7b-5p, hsa-let-7c-5p, hsa-let-7d-5p, hsa-let-7e-5p, hsa-let-7f-5p, hsa-let-7g-5p, hsa-let-7i-5p, hsa-miR-100-5p, hsa-miR-103b, hsa-miR-1193, hsa-miR-122-5p, hsa-miR-1224-3p, hsa-miR-1237-5p, hsa-miR-124-3p, hsa-miR-1247-3p, hsa-miR-1252-3p, hsa-miR-125a-3p, hsa-miR-1262, hsa-miR-1270, hsa-miR-1284, hsa-miR-1285-5p, hsa-miR-129-5p, hsa-miR-1304-3p, hsa-miR-1307-3p,
hsa-miR-134-5p, hsa-miR-142-3p, hsa-miR-143-5p, hsa-miR-145-5p, hsa-miR-147b-3p, hsa-miR-151a-5p, hsa-miR-151b, hsa-miR-1827, hsa-miR-185-5p, hsa-miR-18a-5p, hsa-miR-18b-5p, hsa-miR-1908-5p, hsa-miR-1910-3p, hsa-miR-193b-5p, hsa-miR-194-3p, hsa-miR-199a-3p, hsa-miR-199b-3p, hsa-miR-202-3p, hsa-miR-203b-3p, hsa-miR-21-5p, hsa-miR-210-3p, hsa-miR-212-5p, hsa-miR-215-3p, hsa-miR-222-3p, hsa-miR-222-5p,
hsa-miR-24-3p, hsa-miR-2467-3p, hsa-miR-2681-3p, hsa-miR-2681-5p, hsa-miR-299-3p, hsa-miR-30a-3p, hsa-miR-30d-3p, hsa-miR-30e-3p, hsa-miR-3118, hsa-miR-3125, hsa-miR-3129-5p, hsa-miR-3135b, hsa-miR-3160-3p, hsa-miR-3165, hsa-miR-3174, hsa-miR-3180, hsa-miR-3180-3p, hsa-miR-3190-5p, hsa-miR-3196, hsa-miR-342-5p, hsa-miR-3606-5p, hsa-miR-3612, hsa-miR-3652, hsa-miR-3662, hsa-miR-3663-5p,
hsa-miR-3664-5p, hsa-miR-3665, hsa-miR-3672, hsa-miR-3689d, hsa-miR-369-3p, hsa-miR-370-5p, hsa-miR-374a-5p, hsa-miR-374b-5p, hsa-miR-377-3p, hsa-miR-377-5p, hsa-miR-378a-5p, hsa-miR-3916, hsa-miR-3926, hsa-miR-3934-5p, hsa-miR-411-5p, hsa-miR-4257, hsa-miR-4276, hsa-miR-4284, hsa-miR-4286, hsa-miR-4306, hsa-miR-4430, hsa-miR-4458, hsa-miR-4466, hsa-miR-4487, hsa-miR-4488,
hsa-miR-4500, hsa-miR-4521, hsa-miR-4524a-3p, hsa-miR-4536-5p, hsa-miR-4539, hsa-miR-455-3p, hsa-miR-4635, hsa-miR-4638-5p, hsa-miR-4639-3p, hsa-miR-4644, hsa-miR-4645-5p, hsa-miR-4651, hsa-miR-4664-5p, hsa-miR-4673, hsa-miR-4680-5p, hsa-miR-4697-5p, hsa-miR-4701-3p, hsa-miR-4726-3p, hsa-miR-4728-3p, hsa-miR-4735-3p, hsa-miR-4736, hsa-miR-4738-3p, hsa-miR-4740-3p, hsa-miR-4757-5p, hsa-miR-4772-3p,
hsa-miR-4787-5p, hsa-miR-4793-3p, hsa-miR-4796-5p, hsa-miR-5002-3p, hsa-miR-5007-5p, hsa-miR-500b-3p, hsa-miR-504-3p, hsa-miR-506-3p, hsa-miR-508-5p, hsa-miR-5186, hsa-miR-5192, hsa-miR-519d-5p, hsa-miR-522-3p, hsa-miR-542-3p, hsa-miR-545-5p, hsa-miR-548c-3p, hsa-miR-548s, hsa-miR-558, hsa-miR-559, hsa-miR-5692b, hsa-miR-5692c, hsa-miR-5693, hsa-miR-5698, hsa-miR-582-3p, hsa-miR-589-5p,
hsa-miR-601, hsa-miR-6073, hsa-miR-608, hsa-miR-6082, hsa-miR-6086, hsa-miR-6131, hsa-miR-6134, hsa-miR-619-5p, hsa-miR-620, hsa-miR-624-3p, hsa-miR-640, hsa-miR-6499-3p, hsa-miR-650, hsa-miR-6506-5p, hsa-miR-6511a-5p, hsa-miR-6512-3p, hsa-miR-6515-3p, hsa-miR-6516-5p, hsa-miR-658, hsa-miR-661, hsa-miR-663a, hsa-miR-665, hsa-miR-6720-5p, hsa-miR-6736-5p, hsa-miR-6737-5p,
hsa-miR-6741-3p, hsa-miR-6742-3p, hsa-miR-6742-5p, hsa-miR-6744-3p, hsa-miR-6747-5p, hsa-miR-675-5p, hsa-miR-6771-3p, hsa-miR-6776-5p, hsa-miR-6778-3p, hsa-miR-6787-5p, hsa-miR-6790-3p, hsa-miR-6794-3p, hsa-miR-6807-5p, hsa-miR-6808-5p, hsa-miR-6812-5p, hsa-miR-6813-3p, hsa-miR-6815-3p, hsa-miR-6816-5p, hsa-miR-6819-5p, hsa-miR-6821-3p, hsa-miR-6840-3p, hsa-miR-6849-3p, hsa-miR-6851-5p, hsa-miR-6859-5p, hsa-miR-6864-3p,
hsa-miR-6866-5p, hsa-miR-6878-3p, hsa-miR-6880-5p, hsa-miR-6890-3p, hsa-miR-6893-5p, hsa-miR-7153-3p, hsa-miR-7158-3p, hsa-miR-764, hsa-miR-766-3p, hsa-miR-7703, hsa-miR-7705, hsa-miR-7847-3p, hsa-miR-7977, hsa-miR-8055, hsa-miR-8056, hsa-miR-8066, hsa-miR-921, hsa-miR-935, hsa-miR-936, hsa-miR-940, hsa-miR-98-5p
